# hemochromatosis type 5

Organism: Xenopus tropicalis
Source: Alliance of Genome Resources disease annotations
Evidence codes: IEA electronic annotation

A hemochromatosis that has material basis in heterozygous mutation in the FTH1 gene on chromosome 11q12.

Associated genes (1):
- fthi (ferritin heavy chain 1): implicated via orthology, IEA based on FTH1 (Hsa)

Identifier: DOID:0111031
Synonyms: FTH1-associated iron overload; FTH1-related iron overload; HEREDITARY HEMOCHROMATOSIS TYPE 5; HFE5; iron overload, autosomal dominant
Parent terms: is a hemochromatosis
